regulation of carbohydrate utilization
Arabidopsis thaliana, Gene Ontology annotations

Any process that modulates the frequency, rate or extent of carbohydrate utilization.

Identifier: GO:0043610
Parent terms: is a regulation of response to nutrient levels
Regulates: regulates carbohydrate utilization
Aspect: biological process
Evidence codes: IMP mutant phenotype

Genes annotated directly (2):
- CGA1 (cytokinin-responsive gata factor 1): involved in, IMP PMID:18417639
- GNC (GATA type zinc finger transcription factor family protein): involved in, IMP PMID:18417639
